microRNA set: GCAGCUC
Species: Homo sapiens
Database: miEAA, miRBase Seed family mature

microRNAs (1):
- hsa-miR-4660
